Regulon: ATAF1 binding targets
Species: Arabidopsis thaliana
Database: Plant Cistrome DAP-seq (O'Malley et al. 2016)
Family: NAC
Product: NAC (No Apical Meristem) domain transcriptional regulator superfamily protein
GEO sample: GSM1925578
Assay: DAP-seq on native, methylated leaf genomic DNA
Peaks: 9197
Target rule: peak summit from 1,000 bp upstream to 200 bp downstream of the gene start

Genes with a peak near their start (3278):
3BETAHSD/D1, A/N-InvB, A/N-InvC, AACT1, AAE17, AAE5, AAE7, AAH, AAS, ABA2, ABC4, ABCA6, ABCA7, ABCA8, ABCB17, ABCB21, ABCC3, ABCC5, ABCC8, ABCD1, ABCE2, ABCF1, ABCF3, ABCG15, ABCG16,
ABCG17, ABCG2, ABCG27, ABCG30, ABCG31, ABCG35, ABCG40, ABCG42, ABCG5, ABCI20, ABCI9, ABI5, ACBP2, ACD32.1, ACDO1, ACHT2, ACO2, ACR6, ACR8, ACS8, ACT3, ACX1, ACX2, ADA2A, ADC2,
AFB4, AFP1, AFP3, AGC1.5, AGD8, AGL30, AGL41, AGL51, AGL67, AGL71, AGL72, AGL83, AGP11, AGP12, AGP3, AGY1, AHBP-1B, AHG11, AIG1, AIG2L, AK-HSDH II, AKR4C8, AL2, ALD1, ALDH2B7,
ALDH3F1, ALDH7B4, ALF5, ALMT9, ALP, alpha-ADR, AMR1, AMY1, AN, AN3, ANAC087, ANK1, ANNAT4, ANT1, AO1, AO4, AOX1B, AOX2, AP4.3A, APC1, APC11, APC3, APC6, APE1, APE2,
APG10, APK2A, APM1, APO1, APP1, APPB1, APX3, APX6, AR791, ARA-2, ARA7, ARD3, ARF1, ARF17, ARF9, ARFD1A, ARI1, ARI10, ARI5, ARI9, ARO1, ARO3, ARO4, ARP, ARPN,
ARSK1, ASA1, ASD2, ASG3, ASHH3, ASP3, ASPGB1, ASY2, AT1G01240, AT1G01453, AT1G01471, AT1G01870, AT1G02020, AT1G02030, AT1G02260, AT1G02380, AT1G02470, AT1G02660, AT1G02670, AT1G02810, AT1G02816, AT1G03290, AT1G03520, AT1G03590, AT1G03670,
AT1G03700, AT1G04360, AT1G04540, AT1G04778, AT1G04960, AT1G04970, AT1G05070, AT1G05080, AT1G05270, AT1G05280, AT1G05340, AT1G05805, AT1G05950, AT1G06070, AT1G06260, AT1G06710, AT1G06790, AT1G06900, AT1G06923, AT1G06960, AT1G07030, AT1G07040, AT1G07135, AT1G07210, AT1G07270,
AT1G07450, AT1G07460, AT1G07728, AT1G07760, AT1G07870, AT1G08125, AT1G08350, AT1G08440, AT1G08610, AT1G08870, AT1G09310, AT1G09390, AT1G09400, AT1G09410, AT1G09440, AT1G09500, AT1G09510, AT1G09550, AT1G09575, AT1G09690, AT1G09890, AT1G09900, AT1G10180, AT1G10300, AT1G10340,
AT1G10717, AT1G10720, AT1G10740, AT1G10745, AT1G10990, AT1G11200, AT1G11630, AT1G11640, AT1G11655, AT1G11860, AT1G11900, AT1G11905, AT1G11970, AT1G12130, AT1G12390, AT1G12650, AT1G12660, AT1G12663, AT1G12960, AT1G13040, AT1G13200, AT1G13380, AT1G13490, AT1G13500, AT1G13609,
AT1G13755, AT1G13760, AT1G14130, AT1G14460, AT1G14470, AT1G14490, AT1G14500, AT1G14549, AT1G14550, AT1G14730, AT1G14960, AT1G15002, AT1G15010, AT1G15120, AT1G15230, AT1G15240, AT1G15415, AT1G15490, AT1G15590, AT1G15670, AT1G15900, AT1G16025, AT1G16100, AT1G16170, AT1G16180,
AT1G16430, AT1G16510, AT1G16560, AT1G16570, AT1G16705, AT1G16950, AT1G17570, AT1G17744, AT1G18270, AT1G18485, AT1G18820, AT1G18830, AT1G18950, AT1G19010, AT1G19020, AT1G19060, AT1G19070, AT1G19160, AT1G19200, AT1G19230, AT1G19310, AT1G19320, AT1G19330, AT1G19340, AT1G19500,
AT1G19550, AT1G19660, AT1G19990, AT1G20065, AT1G20120, AT1G20130, AT1G20132, AT1G20170, AT1G20180, AT1G20225, AT1G20230, AT1G20310, AT1G20410, AT1G20460, AT1G20480, AT1G20520, AT1G20800, AT1G20810, AT1G20967, AT1G21000, AT1G21350, AT1G21420, AT1G21475, AT1G21580, AT1G21670,
AT1G21975, AT1G22100, AT1G22190, AT1G22200, AT1G22410, AT1G22470, AT1G22610, AT1G22660, AT1G23040, AT1G23201, AT1G23220, AT1G23330, AT1G23340, AT1G23350, AT1G23465, AT1G23560, AT1G23670, AT1G23710, AT1G23720, AT1G24290, AT1G25472, AT1G25480, AT1G25520, AT1G25530, AT1G26100,
AT1G26250, AT1G26330, AT1G26380, AT1G26400, AT1G26450, AT1G26490, AT1G26590, AT1G26650, AT1G26761, AT1G26771, AT1G26900, AT1G26916, AT1G26920, AT1G26921, AT1G26970, AT1G27000, AT1G27050, AT1G27090, AT1G27100, AT1G27180, AT1G27461, AT1G27700, AT1G27921, AT1G27990, AT1G28040,
AT1G28070, AT1G28281, AT1G28375, AT1G28590, AT1G28600, AT1G28650, AT1G28695, AT1G28700, AT1G29020, AT1G29025, AT1G29090, AT1G29110, AT1G29195, AT1G29420, AT1G29830, AT1G29960, AT1G30080, AT1G30090, AT1G30130, AT1G30540, AT1G30630, AT1G30640, AT1G30720, AT1G30750, AT1G30860,
AT1G30910, AT1G30925, AT1G31080, AT1G31090, AT1G31130, AT1G31520, AT1G31550, AT1G31760, AT1G31780, AT1G31790, AT1G31950, AT1G31960, AT1G32140, AT1G32583, AT1G32600, AT1G33020, AT1G33030, AT1G33420, AT1G33840, AT1G33900, AT1G34060, AT1G34220, AT1G35490, AT1G35630, AT1G43005,
AT1G43666, AT1G43910, AT1G44125, AT1G45100, AT1G46554, AT1G46840, AT1G47280, AT1G47530, AT1G47610, AT1G47680, AT1G47810, AT1G48080, AT1G48120, AT1G48150, AT1G48390, AT1G48870, AT1G49000, AT1G49020, AT1G49030, AT1G49032, AT1G49520, AT1G49560, AT1G49680, AT1G49740, AT1G49840,
AT1G49960, AT1G49975, AT1G50020, AT1G50450, AT1G50590, AT1G50603, AT1G50691, AT1G50870, AT1G51000, AT1G51030, AT1G51035, AT1G51040, AT1G51402, AT1G51560, AT1G51820, AT1G51823, AT1G51860, AT1G51930, AT1G52100, AT1G52200, AT1G52325, AT1G52370, AT1G52650, AT1G52680, AT1G52710,
AT1G52720, AT1G52780, AT1G52790, AT1G52820, AT1G52825, AT1G52855, AT1G52910, AT1G53163, AT1G53340, AT1G53360, AT1G53560, AT1G53625, AT1G53785, AT1G53790, AT1G53800, AT1G54020, AT1G54095, AT1G54110, AT1G54290, AT1G54300, AT1G54380, AT1G54850, AT1G55040, AT1G55045, AT1G55280,
AT1G55680, AT1G55760, AT1G55805, AT1G56040, AT1G56045, AT1G56270, AT1G56500, AT1G56690, AT1G56720, AT1G57630, AT1G57860, AT1G58037, AT1G58602, AT1G59453, AT1G59790, AT1G59850, AT1G59860, AT1G60080, AT1G60240, AT1G60320, AT1G60370, AT1G60505, AT1G60680, AT1G60750, AT1G60830,
AT1G61180, AT1G61260, AT1G61420, AT1G61440, AT1G61450, AT1G61470, AT1G61960, AT1G61970, AT1G62370, AT1G62420, AT1G62421, AT1G62530, AT1G62820, AT1G63010, AT1G64800, AT1G65000, AT1G65130, AT1G65140, AT1G65170, AT1G65230, AT1G65280, AT1G65720, AT1G65780, AT1G65830, AT1G65907,
AT1G66080, AT1G66090, AT1G66130, AT1G66190, AT1G66250, AT1G66480, AT1G66760, AT1G66810, AT1G66820, AT1G67130, AT1G67150, AT1G67190, AT1G67400, AT1G67420, AT1G67430, AT1G67700, AT1G67855, AT1G67860, AT1G68240, AT1G68380, AT1G68420, AT1G68500, AT1G68620, AT1G68930, AT1G69470,
AT1G69480, AT1G69890, AT1G69900, AT1G70030, AT1G70280, AT1G70380, AT1G71000, AT1G71015, AT1G71150, AT1G71170, AT1G71240, AT1G71470, AT1G71480, AT1G71695, AT1G71740, AT1G71840, AT1G71910, AT1G72175, AT1G72210, AT1G72290, AT1G72490, AT1G72500, AT1G72510, AT1G72690, AT1G72760,
AT1G72880, AT1G72910, AT1G73090, AT1G73480, AT1G73510, AT1G73602, AT1G73760, AT1G73770, AT1G73875, AT1G73980, AT1G74010, AT1G74530, AT1G74790, AT1G75090, AT1G75550, AT1G75800, AT1G75890, AT1G76020, AT1G76230, AT1G76240, AT1G76360, AT1G76520, AT1G76530, AT1G76870, AT1G76954,
AT1G77145, AT1G77220, AT1G77280, AT1G77520, AT1G77550, AT1G77560, AT1G77730, AT1G77910, AT1G77940, AT1G78720, AT1G78760, AT1G78800, AT1G78820, AT1G78830, AT1G78850, AT1G79030, AT1G79980, AT1G79990, AT1G80150, AT1G80230, AT1G80580, AT1G80610, AT1G80620, AT1G80630, AT1G80640,
AT1G80720, AT2G01023, AT2G01090, AT2G01480, AT2G01920, AT2G01990, AT2G02410, AT2G02570, AT2G02600, AT2G02610, AT2G02660, AT2G02890, AT2G02900, AT2G02970, AT2G03250, AT2G03260, AT2G03350, AT2G03380, AT2G03410, AT2G03420, AT2G03850, AT2G04050, AT2G04300, AT2G04520, AT2G05330,
AT2G05765, AT2G08986, AT2G10450, AT2G12475, AT2G14290, AT2G15128, AT2G15130, AT2G15760, AT2G15830, AT2G15910, AT2G16340, AT2G16530, AT2G16594, AT2G16595, AT2G16800, AT2G16810, AT2G17280, AT2G17695, AT2G18193, AT2G18330, AT2G18360, AT2G18370, AT2G18480, AT2G18721, AT2G18740,
AT2G18840, AT2G18860, AT2G18876, AT2G18969, AT2G18980, AT2G19290, AT2G19310, AT2G19340, AT2G19350, AT2G19410, AT2G19530, AT2G19660, AT2G20030, AT2G20280, AT2G20410, AT2G20500, AT2G20720, AT2G20805, AT2G20970, AT2G21045, AT2G21080, AT2G21110, AT2G21440, AT2G21580, AT2G21725,
AT2G22180, AT2G22426, AT2G22520, AT2G22590, AT2G22730, AT2G22942, AT2G23040, AT2G23450, AT2G23790, AT2G23910, AT2G24130, AT2G24280, AT2G24300, AT2G24400, AT2G24420, AT2G24530, AT2G24550, AT2G24700, AT2G24735, AT2G24880, AT2G25010, AT2G25280, AT2G25320, AT2G25330, AT2G25409,
AT2G25420, AT2G25450, AT2G25460, AT2G25625, AT2G25737, AT2G25740, AT2G25780, AT2G25790, AT2G26490, AT2G26692, AT2G27430, AT2G27500, AT2G27580, AT2G27630, AT2G27790, AT2G27830, AT2G27950, AT2G28040, AT2G28130, AT2G28140, AT2G28490, AT2G28590, AT2G28620, AT2G28625, AT2G29150,
AT2G29300, AT2G29320, AT2G29340, AT2G29370, AT2G29870, AT2G29930, AT2G30550, AT2G30660, AT2G30680, AT2G30830, AT2G30840, AT2G30925, AT2G30930, AT2G31150, AT2G31210, AT2G31410, AT2G31432, AT2G31670, AT2G31700, AT2G31800, AT2G31810, AT2G31981, AT2G31990, AT2G32050, AT2G32110,
AT2G32140, AT2G32487, AT2G32520, AT2G32795, AT2G33160, AT2G33180, AT2G33440, AT2G33796, AT2G33890, AT2G34150, AT2G34200, AT2G34280, AT2G34340, AT2G34480, AT2G34810, AT2G34985, AT2G35120, AT2G35290, AT2G35330, AT2G35450, AT2G35460, AT2G35612, AT2G35640, AT2G35730, AT2G35742,
AT2G35744, AT2G35747, AT2G35750, AT2G35790, AT2G36030, AT2G36090, AT2G36200, AT2G36330, AT2G36340, AT2G36430, AT2G36550, AT2G36570, AT2G36630, AT2G36632, AT2G36650, AT2G36770, AT2G36780, AT2G36792, AT2G36885, AT2G37470, AT2G37540, AT2G37585, AT2G37670, AT2G37780, AT2G37870,
AT2G38090, AT2G38350, AT2G38370, AT2G38380, AT2G38410, AT2G38420, AT2G38570, AT2G38790, AT2G38800, AT2G38840, AT2G38905, AT2G39020, AT2G39445, AT2G39650, AT2G39750, AT2G40004, AT2G40081, AT2G40200, AT2G40205, AT2G40360, AT2G40450, AT2G40560, AT2G40820, AT2G41150, AT2G41170,
AT2G41380, AT2G41473, AT2G41480, AT2G41750, AT2G42180, AT2G42190, AT2G42395, AT2G42520, AT2G42660, AT2G42710, AT2G42900, AT2G42910, AT2G43018, AT2G43120, AT2G43137, AT2G43138, AT2G43139, AT2G43240, AT2G43250, AT2G43261, AT2G43340, AT2G43390, AT2G43610, AT2G43700, AT2G43880,
AT2G43960, AT2G43990, AT2G44120, AT2G44140, AT2G44390, AT2G44410, AT2G44578, AT2G44660, AT2G44800, AT2G44925, AT2G45040, AT2G45320, AT2G45590, AT2G45620, AT2G45685, AT2G45780, AT2G45990, AT2G46170, AT2G46250, AT2G46535, AT2G46995, AT2G47560, AT2G47610, AT2G47630, AT2G47690,
AT2G47780, AT2G47790, AT2G47830, AT2G47844, AT2G47850, AT2G47890, AT2G47970, AT2G48020, AT3G01190, AT3G01202, AT3G01311, AT3G01360, AT3G01435, AT3G01705, AT3G01820, AT3G01830, AT3G01920, AT3G01960, AT3G01961, AT3G01980, AT3G02070, AT3G02242, AT3G02280, AT3G02330, AT3G02468,
AT3G02790, AT3G02840, AT3G02900, AT3G02930, AT3G03290, AT3G03341, AT3G03350, AT3G03670, AT3G03680, AT3G03700, AT3G03730, AT3G03773, AT3G03890, AT3G03970, AT3G03980, AT3G04000, AT3G04180, AT3G04181, AT3G04190, AT3G04250, AT3G04300, AT3G04330, AT3G04525, AT3G04721, AT3G04970,
AT3G05070, AT3G05130, AT3G05350, AT3G05390, AT3G05400, AT3G05858, AT3G05860, AT3G05932, AT3G06170, AT3G06210, AT3G06220, AT3G06440, AT3G06610, AT3G06760, AT3G06778, AT3G06780, AT3G06830, AT3G07010, AT3G07110, AT3G07115, AT3G07150, AT3G07380, AT3G07700, AT3G07750, AT3G07910,
AT3G08630, AT3G08670, AT3G08740, AT3G08790, AT3G08880, AT3G08980, AT3G09000, AT3G09010, AT3G09410, AT3G09430, AT3G09470, AT3G09480, AT3G09490, AT3G09500, AT3G09505, AT3G09690, AT3G09850, AT3G09860, AT3G09870, AT3G09950, AT3G09960, AT3G10030, AT3G10195, AT3G10200, AT3G10250,
AT3G10290, AT3G10300, AT3G10320, AT3G10330, AT3G10415, AT3G10510, AT3G10580, AT3G10760, AT3G10815, AT3G10820, AT3G10910, AT3G10912, AT3G11150, AT3G11165, AT3G11350, AT3G11385, AT3G11405, AT3G11510, AT3G11590, AT3G11600, AT3G11770, AT3G11800, AT3G11860, AT3G11990, AT3G12440,
AT3G12620, AT3G12640, AT3G12760, AT3G12775, AT3G12880, AT3G12970, AT3G12977, AT3G13070, AT3G13500, AT3G13510, AT3G13610, AT3G13672, AT3G13898, AT3G14067, AT3G14220, AT3G14250, AT3G14460, AT3G14820, AT3G14840, AT3G14920, AT3G15140, AT3G15160, AT3G15280, AT3G15290, AT3G15357,
AT3G15430, AT3G15700, AT3G15770, AT3G15800, AT3G15909, AT3G15910, AT3G15960, AT3G16190, AT3G16510, AT3G16560, AT3G16660, AT3G16840, AT3G16851, AT3G16895, AT3G16900, AT3G16990, AT3G17152, AT3G17530, AT3G17640, AT3G17900, AT3G18350, AT3G18840, AT3G18860, AT3G19010, AT3G19480,
AT3G19530, AT3G19610, AT3G19615, AT3G19895, AT3G20150, AT3G20160, AT3G20200, AT3G20220, AT3G20280, AT3G20557, AT3G20640, AT3G21170, AT3G21215, AT3G21320, AT3G21540, AT3G21650, AT3G21690, AT3G21790, AT3G22070, AT3G22160, AT3G22180, AT3G22345, AT3G22440, AT3G22450, AT3G22520,
AT3G22550, AT3G22560, AT3G22750, AT3G22980, AT3G23171, AT3G23245, AT3G23470, AT3G23750, AT3G23880, AT3G24060, AT3G24065, AT3G24250, AT3G24518, AT3G24640, AT3G25190, AT3G25490, AT3G25550, AT3G25570, AT3G25572, AT3G25573, AT3G25795, AT3G25950, AT3G26100, AT3G26140, AT3G26460,
AT3G26539, AT3G26610, AT3G26612, AT3G26820, AT3G26880, AT3G27090, AT3G27360, AT3G27416, AT3G27420, AT3G27680, AT3G27770, AT3G27800, AT3G28200, AT3G28320, AT3G28590, AT3G28610, AT3G29033, AT3G29152, AT3G29190, AT3G29195, AT3G29300, AT3G29305, AT3G29310, AT3G29385, AT3G30390,
AT3G42150, AT3G43230, AT3G43250, AT3G43420, AT3G43750, AT3G44006, AT3G44090, AT3G44190, AT3G44380, AT3G44400, AT3G44810, AT3G44830, AT3G45220, AT3G45252, AT3G45470, AT3G45490, AT3G45620, AT3G45730, AT3G45820, AT3G45950, AT3G45955, AT3G46050, AT3G46210, AT3G46220, AT3G46260,
AT3G46360, AT3G46420, AT3G46500, AT3G46630, AT3G46668, AT3G46810, AT3G47020, AT3G47070, AT3G47090, AT3G47100, AT3G47200, AT3G47380, AT3G47650, AT3G47800, AT3G47830, AT3G47836, AT3G48209, AT3G48237, AT3G48275, AT3G48344, AT3G48346, AT3G48760, AT3G48860, AT3G49055, AT3G49115,
AT3G49190, AT3G49307, AT3G49550, AT3G49668, AT3G49725, AT3G49820, AT3G49840, AT3G49950, AT3G50210, AT3G50280, AT3G50290, AT3G50420, AT3G50430, AT3G50520, AT3G50650, AT3G50651, AT3G50665, AT3G50690, AT3G50695, AT3G50730, AT3G50751, AT3G50895, AT3G51090, AT3G51120, AT3G51200,
AT3G51280, AT3G51320, AT3G51325, AT3G51360, AT3G51390, AT3G51440, AT3G51870, AT3G51890, AT3G51915, AT3G51980, AT3G51990, AT3G52240, AT3G52250, AT3G52510, AT3G52605, AT3G52680, AT3G52800, AT3G53190, AT3G53320, AT3G53590, AT3G53611, AT3G53940, AT3G54000, AT3G54085, AT3G54190,
AT3G54200, AT3G54550, AT3G54680, AT3G55020, AT3G55290, AT3G55600, AT3G55640, AT3G56020, AT3G56060, AT3G56140, AT3G56180, AT3G56250, AT3G56290, AT3G56300, AT3G56310, AT3G56350, AT3G56360, AT3G56420, AT3G56730, AT3G56830, AT3G57120, AT3G57540, AT3G57700, AT3G57710, AT3G57720,
AT3G57800, AT3G57930, AT3G57940, AT3G58020, AT3G58210, AT3G58230, AT3G58250, AT3G58270, AT3G58390, AT3G58420, AT3G58440, AT3G58450, AT3G58877, AT3G59052, AT3G59068, AT3G59120, AT3G59300, AT3G59450, AT3G59695, AT3G59765, AT3G59780, AT3G59850, AT3G60050, AT3G60060, AT3G60075,
AT3G60110, AT3G60340, AT3G60420, AT3G60450, AT3G60480, AT3G60490, AT3G60670, AT3G60730, AT3G60910, AT3G60990, AT3G61080, AT3G61260, AT3G61270, AT3G61560, AT3G61680, AT3G61715, AT3G61930, AT3G61950, AT3G62097, AT3G62270, AT3G62350, AT3G62580, AT3G62590, AT3G62640, AT3G62650,
AT3G62730, AT3G62850, AT3G63240, AT3G63290, AT3G63380, AT3G63445, AT3G63450, AT3G66654, AT4G00170, AT4G00200, AT4G00500, AT4G00520, AT4G00530, AT4G00700, AT4G00840, AT4G00985, AT4G01270, AT4G01355, AT4G01533, AT4G01535, AT4G01610, AT4G01670, AT4G01671, AT4G01810, AT4G01870,
AT4G01897, AT4G01935, AT4G02170, AT4G02190, AT4G02230, AT4G02650, AT4G02725, AT4G03020, AT4G03038, AT4G03115, AT4G03290, AT4G03360, AT4G03405, AT4G03410, AT4G04223, AT4G04480, AT4G04880, AT4G05220, AT4G05240, AT4G05265, AT4G05270, AT4G05380, AT4G05475, AT4G05490, AT4G05540,
AT4G06744, AT4G08210, AT4G08360, AT4G08670, AT4G08967, AT4G09100, AT4G09110, AT4G09130, AT4G09300, AT4G09440, AT4G09750, AT4G09970, AT4G10000, AT4G10080, AT4G10170, AT4G10400, AT4G10470, AT4G10507, AT4G10955, AT4G11175, AT4G11310, AT4G11355, AT4G11560, AT4G11570, AT4G11730,
AT4G11876, AT4G11910, AT4G11990, AT4G12190, AT4G12270, AT4G12540, AT4G12580, AT4G12731, AT4G12735, AT4G12790, AT4G12950, AT4G13110, AT4G13180, AT4G13500, AT4G13530, AT4G13680, AT4G13790, AT4G14100, AT4G14103, AT4G14165, AT4G14342, AT4G14345, AT4G14370, AT4G14695, AT4G14840,
AT4G14900, AT4G15460, AT4G15610, AT4G15680, AT4G15755, AT4G16105, AT4G16146, AT4G16155, AT4G16190, AT4G16220, AT4G16260, AT4G16450, AT4G16470, AT4G16563, AT4G16650, AT4G16680, AT4G16695, AT4G16720, AT4G16745, AT4G16930, AT4G17080, AT4G17240, AT4G17245, AT4G17480, AT4G17540,
AT4G17580, AT4G17585, AT4G17610, AT4G17612, AT4G17650, AT4G17700, AT4G17790, AT4G17840, AT4G17900, AT4G18180, AT4G18380, AT4G18530, AT4G18670, AT4G19130, AT4G19150, AT4G19160, AT4G19220, AT4G19410, AT4G19520, AT4G20100, AT4G20330, AT4G20680, AT4G20790, AT4G20800, AT4G20830,
AT4G20930, AT4G21105, AT4G21213, AT4G21215, AT4G21445, AT4G21580, AT4G21620, AT4G21910, AT4G21926, AT4G22165, AT4G22240, AT4G22530, AT4G22592, AT4G22635, AT4G22640, AT4G22820, AT4G22840, AT4G22900, AT4G23000, AT4G23040, AT4G23050, AT4G23103, AT4G23580, AT4G23680, AT4G23780,
AT4G23970, AT4G24130, AT4G24590, AT4G24644, AT4G24750, AT4G24910, AT4G24920, AT4G25390, AT4G25680, AT4G25770, AT4G25780, AT4G25800, AT4G25940, AT4G26005, AT4G26010, AT4G26095, AT4G26190, AT4G26370, AT4G26375, AT4G26380, AT4G26580, AT4G26582, AT4G26675, AT4G26820, AT4G26830,
AT4G26880, AT4G26950, AT4G27100, AT4G27190, AT4G27220, AT4G27340, AT4G27680, AT4G27840, AT4G28030, AT4G28080, AT4G28088, AT4G28162, AT4G28170, AT4G28200, AT4G28290, AT4G28330, AT4G28820, AT4G28830, AT4G28940, AT4G29560, AT4G29570, AT4G29580, AT4G29630, AT4G29640, AT4G29870,
AT4G29950, AT4G29960, AT4G30030, AT4G30050, AT4G30150, AT4G30240, AT4G30310, AT4G30470, AT4G30490, AT4G30500, AT4G30630, AT4G30650, AT4G31130, AT4G31136, AT4G31196, AT4G31240, AT4G31248, AT4G31280, AT4G31520, AT4G31530, AT4G31890, AT4G31960, AT4G31980, AT4G31985, AT4G32050,
AT4G32120, AT4G32140, AT4G32378, AT4G32380, AT4G32440, AT4G32560, AT4G32960, AT4G33060, AT4G33070, AT4G33100, AT4G33150, AT4G33420, AT4G33467, AT4G33860, AT4G34330, AT4G34560, AT4G34600, AT4G34770, AT4G34920, AT4G34930, AT4G34950, AT4G34960, AT4G35030, AT4G35589, AT4G35670,
AT4G35680, AT4G35820, AT4G35850, AT4G35870, AT4G36052, AT4G36530, AT4G36560, AT4G36648, AT4G36700, AT4G36790, AT4G37295, AT4G37380, AT4G37409, AT4G37510, AT4G37520, AT4G37560, AT4G38060, AT4G38250, AT4G38370, AT4G38540, AT4G38820, AT4G38940, AT4G38980, AT4G39290, AT4G39300,
AT4G39590, AT4G39670, AT4G39672, AT4G39955, AT4G40011, AT5G01020, AT5G01030, AT5G01215, AT5G01250, AT5G01542, AT5G01570, AT5G01732, AT5G01750, AT5G01780, AT5G01849, AT5G01850, AT5G02021, AT5G02025, AT5G02570, AT5G02615, AT5G02960, AT5G02970, AT5G03010, AT5G03180, AT5G03480,
AT5G03490, AT5G03560, AT5G03668, AT5G03810, AT5G03820, AT5G03830, AT5G03870, AT5G04060, AT5G04250, AT5G04730, AT5G04760, AT5G04910, AT5G04980, AT5G05050, AT5G05220, AT5G05250, AT5G05330, AT5G05360, AT5G05510, AT5G05520, AT5G05600, AT5G05710, AT5G05750, AT5G05790, AT5G05795,
AT5G05910, AT5G06270, AT5G06480, AT5G06750, AT5G06755, AT5G06970, AT5G06980, AT5G07090, AT5G07160, AT5G07322, AT5G07340, AT5G07420, AT5G07570, AT5G07571, AT5G07572, AT5G07600, AT5G07610, AT5G07670, AT5G07970, AT5G08055, AT5G08360, AT5G08720, AT5G09300, AT5G09560, AT5G09620,
AT5G09655, AT5G09710, AT5G09711, AT5G10620, AT5G10650, AT5G10660, AT5G10890, AT5G10946, AT5G11090, AT5G11140, AT5G11350, AT5G11470, AT5G11620, AT5G11700, AT5G11820, AT5G11870, AT5G12050, AT5G12150, AT5G12270, AT5G13070, AT5G13140, AT5G13181, AT5G13370, AT5G13610, AT5G13760,
AT5G14120, AT5G14370, AT5G14520, AT5G14690, AT5G14850, AT5G14860, AT5G14940, AT5G14990, AT5G15180, AT5G15190, AT5G15500, AT5G15510, AT5G15853, AT5G16010, AT5G16140, AT5G16200, AT5G16360, AT5G16375, AT5G16410, AT5G16420, AT5G16450, AT5G16920, AT5G16960, AT5G17233, AT5G17280,
AT5G17350, AT5G17380, AT5G17390, AT5G17760, AT5G18362, AT5G18840, AT5G18910, AT5G18920, AT5G19100, AT5G19440, AT5G19480, AT5G19580, AT5G19810, AT5G19850, AT5G19860, AT5G19890, AT5G19930, AT5G20030, AT5G20050, AT5G20160, AT5G20225, AT5G20790, AT5G20950, AT5G21105, AT5G22120,
AT5G22160, AT5G22280, AT5G22340, AT5G22430, AT5G22440, AT5G22450, AT5G22460, AT5G22680, AT5G22788, AT5G22850, AT5G22860, AT5G23360, AT5G23550, AT5G23665, AT5G23750, AT5G23970, AT5G24040, AT5G24050, AT5G24165, AT5G24206, AT5G24260, AT5G24355, AT5G24593, AT5G24600, AT5G24810,
AT5G24820, AT5G24830, AT5G24879, AT5G24880, AT5G25080, AT5G25170, AT5G25290, AT5G25330, AT5G25340, AT5G25400, AT5G25430, AT5G25920, AT5G26130, AT5G26617, AT5G26622, AT5G26770, AT5G27370, AT5G27830, AT5G27930, AT5G28465, AT5G35450, AT5G35660, AT5G35690, AT5G35695, AT5G35732,
AT5G36160, AT5G37000, AT5G37220, AT5G37690, AT5G37840, AT5G37900, AT5G38500, AT5G38810, AT5G38940, AT5G38950, AT5G39240, AT5G39330, AT5G39410, AT5G39460, AT5G39520, AT5G39940, AT5G40000, AT5G40960, AT5G40970, AT5G41550, AT5G41650, AT5G41730, AT5G41740, AT5G41850, AT5G41890,
AT5G41900, AT5G42050, AT5G42070, AT5G42430, AT5G42440, AT5G42510, AT5G42840, AT5G42850, AT5G43180, AT5G43211, AT5G43260, AT5G43410, AT5G43450, AT5G43460, AT5G43590, AT5G43830, AT5G44450, AT5G44550, AT5G44630, AT5G44690, AT5G44710, AT5G45200, AT5G45790, AT5G45950, AT5G46100,
AT5G46105, AT5G46200, AT5G46300, AT5G46490, AT5G46610, AT5G46660, AT5G46780, AT5G46874, AT5G47060, AT5G47229, AT5G47440, AT5G47590, AT5G47600, AT5G47660, AT5G47860, AT5G47928, AT5G48020, AT5G48190, AT5G48570, AT5G48657, AT5G48660, AT5G48750, AT5G49040, AT5G49050, AT5G49280,
AT5G49334, AT5G49448, AT5G49560, AT5G49580, AT5G49600, AT5G49690, AT5G49760, AT5G49800, AT5G49860, AT5G49900, AT5G49990, AT5G50090, AT5G50130, AT5G50136, AT5G50140, AT5G50230, AT5G50290, AT5G50335, AT5G50360, AT5G50361, AT5G50760, AT5G50805, AT5G50995, AT5G51055, AT5G51110,
AT5G51180, AT5G51730, AT5G51880, AT5G52180, AT5G52490, AT5G52660, AT5G52670, AT5G53220, AT5G53260, AT5G53340, AT5G53440, AT5G53540, AT5G53592, AT5G53640, AT5G53650, AT5G53770, AT5G53810, AT5G53820, AT5G53920, AT5G53990, AT5G54000, AT5G54130, AT5G54820, AT5G54855, AT5G54860,
AT5G54865, AT5G54870, AT5G54940, AT5G54950, AT5G55210, AT5G55220, AT5G55360, AT5G55505, AT5G55508, AT5G55620, AT5G55840, AT5G55860, AT5G56075, AT5G56865, AT5G57040, AT5G57310, AT5G57330, AT5G57460, AT5G57610, AT5G57730, AT5G58000, AT5G58375, AT5G58412, AT5G58800, AT5G58840,
AT5G58920, AT5G58990, AT5G59250, AT5G59470, AT5G59530, AT5G59540, AT5G59770, AT5G59850, AT5G60000, AT5G60010, AT5G60030, AT5G60070, AT5G60350, AT5G60460, AT5G60700, AT5G60966, AT5G60980, AT5G61370, AT5G61890, AT5G62030, AT5G62340, AT5G62370, AT5G62510, AT5G62620, AT5G62760,
AT5G62770, AT5G62800, AT5G63135, AT5G63225, AT5G63230, AT5G64160, AT5G64230, AT5G64505, AT5G64540, AT5G64541, AT5G64710, AT5G65040, AT5G65120, AT5G65170, AT5G65274, AT5G65320, AT5G65380, AT5G65860, AT5G65980, AT5G65990, AT5G66390, AT5G66440, AT5G66560, AT5G66780, AT5G67340,
AT5G67350, AT5G67385, AT5G67410, AT5G67430, AT5G67460, AT5G67488, AT5G67540, AT5G67640, ATAF1, ATAF2, ATBETAFRUCT4, ATG2, ATG6, ATG8B, ATH1, ATI1, ATK2, ATK3, ATKRS-1, AtLEA4-1, ATMRK1, ATMYC1, ATN, ATNTT2, ATO,
ATOBGM, ATOEP16-2, AtS40-3, ATSAC1B, ATSPO11-1, ATSPS4F, ATSRL1, ATTPPA, AVA-P2, BAG2, BAG3, BAM4, BAP2, BAT5, BBX10, BBX32, BBX9, BCA6, BCAT-1, BCAT-2, BCAT3, BCB, BCDH BETA1, BCE2, BCS1,
BEH3, BES1, BET10, BETA-OHASE 1, BFN1, BGAL17, BGAL3, BGAL4, BGLU1, BGLU10, BGLU11, BGLU17, BGLU28, BGLU35, BGLU45, BGLU46, BHLH100, BHLH101, BIK1, BIM2, BIR6, BLH8, BOR5, BPA1, BPC5,
BPM3, BPS1, BPS3, BRCC36A, BRCC36B, BRH1, BSMT1, BT4, BTI2, BUB3.1, bZIP1, BZIP61, bZIP68, BZIP9, BZS1, CAD1, CAF2, Cand7, CAT1, CAT5, CAT6, CAX3, CAX7, CBF4, CBL5,
CBL7, CBSX3, CBSX4, CCH, CCL, CCMH, CCR3, CCR4, CDA1, CDEF1, CDG1, CDKC;1, CDL1, CDT1, CEG, CEP1, CER2, CFIM-25, CFM2, CGL1, CHI, ChlAKR, CHLM, chr31, CHR38,
CHX11, CID13, CID7, CINV2, CIP7, CIPK13, CIPK15, CIPK18, CIPK19, CIPK2, CIPK8, CKB2, CKS, CLE10, CLE14, CLE5, CLE9, CLPR4, CLPX, CLT3, CLV1, CNGC12, CNGC15, CNGC16, CNX7,
COAD, COBL2, COL1, COL9, COR15B, COR413IM1, CORI3, cpHsc70-2, CPISCA, CPK15, CPK20, CPK5, CPK7, CPSF100, CPT, CPUORF47, CPUORF7, CPZ, CRF12, CRK11, CRK13, CRK14, CRK16, CRK21, CRK22,
CRK26, CRK30, CRK36, CRK37, CRK4, CRK40, CRU3, CSK, CSLA10, CSLB02, CSLB03, CSLC5, CSLD4, CSLE1, CSLG2, CTF18, CWINV5, CYCD1;1, CYP38, CYP702A1, CYP702A6, CYP705A20, CYP705A30, CYP706A7, CYP709B1,
CYP710A1, CYP711A1, CYP714A1, CYP716A1, CYP71A13, CYP71A15, CYP71B14, CYP71B23, CYP71B24, CYP71B26, CYP71B29, CYP71B3, CYP71B4, CYP71B6, CYP71B7, CYP71B9, CYP722A1, CYP72A7, CYP72A8, CYP72A9, CYP76C2, CYP76C6, CYP76G1, CYP77A9, CYP78A8,
CYP78A9, CYP79C1, CYP81F3, CYP86C2, CYP93D1, CYP94B3, CYP97A3, CYP98A8, CYTC-1, DABB1, DAZ1, DBE1, DBP1, DBR1, DCL1, DEG3, DEG5, DELTA-OAT, DES-1-LIKE, DFB, DGAT3, DJ1A, DJ1F, DML3, DMP1,
DMP7, DND1, DOGT1, DOR, DOX1, DPMS3, DREB19, DREB2A, DRT112, DTX1, DTX35, DYT1, EBS5, ECI1, ECP63, ECT8, EDA12, EDA18, EDA24, EDA9, EFR, eIFiso4G1, EIR1, ELF4, ELF5,
ELF5A-3, ELF6, ELI3-1, EMB1030, EMB1080, EMB1241, emb1379, emb1417, EMB1467, emb1644, EMB1793, emb2004, EMB2016, EMB2083, emb2184, emb2204, EMB2279, EMB2296, EMB2423, emb2738, emb2742, EMB93, EMS1, ENODL1, ENODL14,
ENODL7, ENODL8, ER, ERD2, ERD2B, ERF1, ERO1, ERS, Erv1, ESK1, ETFQO, ETP1, EXGT-A3, EXO70C2, EXO70H3, EXPA10, EXPA14, EXPA16, EXPA7, EXPA8, EXPB2, FAB1B, FAC19, FAD5, FAD6,
FAD7, FAP1, FBH4, FBW2, FdC2, FDH, FDM1, FEI2, FHIT, FHY1, FKBP15-1, FKBP15-2, FKBP53, FKD1, FKF1, FLA10, FLDH, FLK, FLS5, FOLB3, FOP1, FRD3, FRL1, FRO3, FRS11,
FRS6, FRU, FSD3, ftsh3, ftsh7, FTSH8, FTSZ2-1, FUR1, FUS3, FUT13, G6PD4, GA2OX7, GAD5, GALK, GAMMA-VPE, GASA5, GATA9, GAUT14, GAUT2, GB2, GC5, GCH, GGH3, GGP3, GGPS2,
GH9A3, GH9B14, GH9B15, GIP1, GLB1, GlcNAc1pUT1, GLIP1, GLN1.3, GLP5, GLR1.3, GLR2.5, GLTP1, GLU1, GLY3, GLYI4, GLYI7, GOA, GolS1, GolS10, GolS3, GolS5, GONST3, GOS12, GOX1, GOX2,
GOX3, GP ALPHA 1, GPAT1, GPAT5, GPX2, GRF7, GRF8, GRI, GRP14, GRP18, GRP19, GRP20, GRX480, GRXS13, GSL1, GSO1, GSR 1, GSTF2, GSTU1, GSTU12, GSTU20, GSTU24, GSTU4, GSTU7, GSTZ1,
GT72B1, GTE3, GTG2, GUN1, HA4, HA8, HAB1, HAE, HAI1, HAI3, Haspin, HAT2, HAT3.1, HB-3, HB1, HB2, HB20, HB21, HB22, HB28, HB40, HCHIB, HDA05, HDA15, HDA9,
HDG8, HEMB1, HEMG2, HEXO2, HGO, HINT 2, HIPP25, HIR1, HIR2, HISN5B, HK3, HLECRK, HMT3, HO4, HON5, HPY2, HSFB3, HSFB4, HSL2, HSP81-2, HTB11, HTB2, HUB2, HVA22G, HVT1,
HXK2, HYP1, HYR1, IAA10, IAA2, IAA30, IAA5, IBR10, IBR3, ICL, IDD1, IDD2, IDD7, IDH-V, ILL5, ILL6, ILR1, IMS2, INO, INT2, IPT1, IQD1, IQD20, IQD25, IQD30,
IQD31, IRE1-1, IREG2, IRX1, ISA1, IVD, IWS2, JAL33, JASON, JAZ1, JP630, KCS12, KCS21, KCS7, KEU, KICP-02, KLCR1, KMS1, KNAT2, KNAT6, KPHMT1, KTI1, LAC16, LAC5, LACS1,
LACS7, LAG13, LAS1, LATE, LBD1, LBD18, LCB2, LCR15, LCR30, LCR43, LCR54, LCR57, LCR61, LCR83, LCV2, LEA14, LEA7, LECRKA4.3, LFR, LFY, LGT5, LGT8, LHB1B1, LHB1B2, LHCB2.1,
LHCB2.3, LHCB5, LHT7, LINC3, LOX2, LOX3, LPA2, LPA66, LPAT5, LPLAT1, LPPepsilon2, LQY1, LrgB, LRL1, LSH4, LSMT-L, LSU3, LTI30, LTO1, LUP2, MAB1, MAKR3, MAML-4, MAN6, MAP1B,
MAPKKK13, MAPKKK16, MAPKKK17, MAPKKK18, MAPKKK19, MBD10, MBD7, MC8, MCA2, MDP40, MEB1, MED9, MEE18, MEE48, MEE51, MEF1, MEF20, MEF8S, MENG, MES16, MFDX1, Mfl1, MFP2, MGD1, MGL,
MGP3, MGT3, MGT5, MIF3, MIOX1, MIOX2, MIR156d, MIR156h, MIR162a, MIR164a, MIR164c, MIR167d, MIR170, MIR390b, MIR395d, MIR395e, MIR395f, MIR400, MIR408, MIR418, MIR472, MIR824, MIR833a, MIR845a, MIR850,
MIR851, MIR863, MKK3, MKK4, MLP-300B, MNS2, MNS3, MO1, MOR1, MORF3, MOS6, MOT2, MP, MPC, MPK1, MRL7, MRPL11, MS5, MSL2, MSRB3, MSS1, MT2A, MTM2, MYB101, MYB102,
MYB105, MYB107, MYB111, MYB122, MYB13, MYB14, MYB15, MYB16, MYB2, MYB20, MYB3R-3, MYB47, MYB49, MYB55, MYB85, MYB86, MYB96, MYR2, NAC003, NAC005, NAC014, NAC041, NAC042, NAC048, NAC052,
NAC053, NAC070, NAC074, NAC084, NAC095, NAC3, NAC6, NACA5, NADP-ME1, NAS2, NATA1, NCED5, NCED9, NDA2, NDB2, NDPK2, NDT1, NET2B, NET2C, NF-YA4, NF-YB12, NF-YB6, NF-YB8, NFD4, NFU5,
NHD1, NHL1, NHL25, NHX6, NHX8, NIMIN1, NIP1;2, NIT2, nMAT1, NOGC1, NOI, NOXY2, NPC4, NPR3, NPX1, NPY4, NQR, NRP2, NRPB8B, NRPC1, NRPD7, NRT1.1, NRT2:1, NSP3, NSP5,
NTL9, NTT1, NUDT10, NUDX13, NVL, NYC1, OASA1, OBP3, OBP4, OEP6, OFP1, OFP15, OFP17, OFP4, OFP5, OPT1, ORG1, ORP2A, ORS1, OS9, OVA1, OVA2, OVA5, OWL1, p24beta2,
PAB6, PAE2, PAHX, PAN, PAO2, PAO3, PAP1, PAP16, PAP17, PAP29, PAP85, PARVUS, PBC2, PBS2, PC-MYB1, PCAP1, PCL1, PD1, pde194, PDE247, PDE331, PDE337, PDE345, PDF1.4, PDF2.1,
PDH-E1 BETA, PDIL2-2, PDLP4, PDLP8, PDS1, PDX1.2, PE11, PELPK2, PEPR1, PEPR2, PERK14, PES1, PETE1, PEX11E, PEX12, PEX22, PFC1, PFD5, PFK5, PGIP1, PGL5, PGM3, PGSIP1, PHB1, PHO2,
Phox4, PHT1;3, PHT3;2, PHV, PIFI, PIMT1, PIMT2, PIN1, PIP5K2, PIPK10, PIPK11, PIRL3, PKDM7D, PKP-BETA1, PKT3, PLA2A, PLAT2, PLC9, PLDDELTA, PLDP2, PLL3, PLL4, PLL5, PLP3a, PLP6,
PLPB, PLT2, PMAT2, PMP22, PMR5, PNG1, PnsL2, PnsL3, POM1, POP1, POR C, PP2-A13, PP2-A8, PP2-B1, PPD1, PQL3, PR4, PRK, PROPEP5, PROT2, PRP2, PRX52, PSAH-1, PSAT, PSB27,
PSB29, PSD2, PSK1, PSY, PSY1, PUB24, PUB29, PUB4, PUM17, PUP1, PUP15, PUT2, PUX3, PWD, PXN, PYD1, PYL3, PYL7, PYRD, QWRF3, RAB1C, RAB8C, RABA1d, RABA1f, RAD5,
RALFL19, RALFL32, RALFL7, RANGAP2, RAP2.6, RBL, RBL4, RBOH F, RBP1, RCAR1, RCI2A, RD19, RD20, RD21A, RDUF1, RECQ4A, REV7, RFC1, RFC3, RFL1, RGE1, RGF3, RGP3, RGP4, RGTB2,
RHL41, RHON1, RIBA2, RIP1, RIP2, RK3, RKF1, RL6, RLK1, RLK4, RLM1, RLP20, RLP22, RLP23, RLP30, RLP32, RLP40, RLP50, RLP9, RMA1, RMF, RNS1, RNS2, ROC7, ROD1,
ROP1, ROPGEF10, ROPGEF3, ROPGEF7, ROPGEF9, RPA32B, RPA70B, RPB5E, RPI2, RPL10B, RPL18, RPL18AA, RPN10, RPN12a, RPN12b, RPS15AD, RPS17, RPS2, RR13, RRS1, RRTF1, RS31, RSH3, RSW10, RTFL1,
RTFL10, RTFL12, RTFL13, RTFL3, RTFL5, RTFL8, RTL1, RTM1, RUS3, RXF26, SAC3C, SAC9, SAE2, SAG21, SAG24, SAG29, SAMDC, SAP10, SAP5, SAPX, SAT32, SAUR19, SBH1, SBP1, SBP2,
SBT3.3, SBT3.5, SBT5.4, SCL1, SCL5, scpl16, scpl22, scpl26, SCPL27, SCPL49, SCPL7, SCRL12, SCRL25, SCRL27, SDG4, SDH2-1, SDR3, SDR4, SDT, SEC, SEC1B, SEC61 BETA, SEF, SELT, SEN1,
SERAT2;1, SETH1, SFR2, SGR2, SGS3, SHB1, SHD, SHH1, SHL1, SHN1, SIB1, SIK1, SIP1, SIP2, SIS, SK10, SK13, SK15, SK42, SKIP1, SKIP3, SKIP5, SKP2B, sks18, SKS2,
sks8, SLK2, SLOMO, SmD3, SMT2, SMT3, SNOR37-2, SNRK2.7, SNX2a, SOFL1, SOL1, SOS2, SOS5, SOT12, SOX, SPD1, SPHK1, SPHK2, SPP, SPPA, SPPL2, SPPL4, SPPL5, SPS3F, SPT1,
SQP1, SR1, SRG1, SRO5, SRS5, SSP5, STN7, STOP1, STP11, STP12, STP14, STT3A, SUB1, SUC9, SULTR1;1, SULTR2;1, SULTR3;4, SULTR4;1, SUMO1, SURF1, SUS3, SUS5, SUT4, SUVH6, SWEET2,
SWEETIE, SYCO ARATH, SYN2, SYP21, TAF11b, TAF8, TAFII21, TASIR-ARF, TBL21, TBL24, TBL8, TBP1, TCP3, TDP1, TDT, TED4, TED7, TET14, TET8, THA1, THA2, TI2, TIC, Tic62, TIFY10B,
TIL, TIM17-1, TIM9, TIN1, TIP, TKPR2, TLP7, TMAC2, TOC1, TOC120, TOM1, TOPP9, TPLATE, TPPC, TPPG, TPPH, TPR1, TPR2, TPR4, TPR7, TPS02, TPS03, TPS10, TRE1, TRFL4,
TRFL6, TRH1, TRM12, TRM3, TRM5, TRX2, TRZ1, TSD2, TT10, TT16, TTL4, U1A, U3D, U6-1, U6-29, U6acat, UAH, UBC32, UBC6, UBP11, UBP13, UBP14, UBP1B, UBQ11, UBQ14,
UCC1, UCN, UCP3, UGE2, UGE5, UGLYAH, UGT73B3, UGT73B4, UGT73C2, UGT73C6, UGT74D1, UGT74F2, UGT75B1, UGT76B1, UGT76C1, UGT76E11, UGT76E12, UGT84A2, UGT84A3, UGT85A1, UGT85A2, UGT85A3, UGT85A7, UGT87A2, UGT88A1,
UGT89B1, UKL3, UMAMIT10, UMAMIT20, UMAMIT21, UMAMIT24, UMAMIT3, UMAMIT33, UMAMIT34, UMAMIT36, UMAMIT45, UMAMIT46, UNE1, UPS1, URED, UTr7, UVR8, UXS3, VAB1, VAMP725, VAR2, VAR3, VDAC4, VEL1, VHA-C3,
VHA-E3, VIP3, VIP4, VSP1, VSR7, VTC2, VTE5, WAG1, WAK1, WAK3, WAK4, WAK5, WAKL2, WIN2, WNK1, WRKY26, WRKY31, WRKY42, WRKY43, WRKY47, WRKY68, WRKY75, WRNEXO, XDH1, XERO1,
XIH, XRCC2, XRN4, XTH10, XTH11, XTH13, XTH19, XTH24, XTH29, YLS2, YLS5, YSL1, YSL2, YUC11, YUC6, ZAC, ZF2, ZFHD1, ZFP8, ZIFL1, ZIP1, ZIP11, ZIP3, ZIP5, ZIP6,
ZKT, ZPR1, ZW9
